epiblast cell-extraembryonic ectoderm cell signaling
Mus musculus, Gene Ontology annotations

Any process that mediates the transfer of information from an epiblast cell to an extraembryonic ectoderm cell.

Identifier: GO:0060802
Parent terms: is a cell-cell signaling
Aspect: biological process
Evidence codes: IMP mutant phenotype

Genes annotated directly (1):
- Nodal (nodal growth differentiation factor): acts upstream of or within, IMP PMID:14511481
